PMC5553745-13148 2017 381 MOESM1 ESM.xlsx-Table S4-Table S4 Differentially Methylated DM Genes In SP Vs NP DMPK
Homo sapiens, Enrichr library Rummagene kinases

Study: PMC5553745
Set type: gene sets mined from supplementary tables of open-access papers
Resource: https://rummagene.com/

Genes (94):
- CIART (circadian associated repressor of transcription)
- RFPL1 (ret finger protein like 1)
- H4C5 (H4 clustered histone 5)
- RFPL4A (ret finger protein like 4A)
- H4C15 (H4 clustered histone 15)
- H4C1 (H4 clustered histone 1)
- NME9 (NME/NM23 family member 9)
- H4C13 (H4 clustered histone 13)
- UPK1A (uroplakin 1A)
- EGFL7 (EGF like domain multiple 7)
- SLX4 (SLX4 structure-specific endonuclease subunit)
- H4C12 (H4 clustered histone 12)
- SEPHS1 (selenophosphate synthetase 1)
- ZNF263 (zinc finger protein 263)
- STARD9 (StAR related lipid transfer domain containing 9)
- CEP170B (centrosomal protein 170B)
- EFCAB11 (EF-hand calcium binding domain 11)
- ARGLU1 (arginine and glutamate rich 1)
- TEAD3 (TEA domain transcription factor 3)
- CHMP6 (charged multivesicular body protein 6)
- ZFHX4 (zinc finger homeobox 4)
- H4C6 (H4 clustered histone 6)
- UQCRH (ubiquinol-cytochrome c reductase hinge protein)
- FXYD3 (FXYD domain containing ion transport regulator 3)
- AANAT (aralkylamine N-acetyltransferase)
- H4C9 (H4 clustered histone 9)
- ANKRD13D (ankyrin repeat domain 13D)
- KCNK15 (potassium two pore domain channel subfamily K member 15)
- CYB5A (cytochrome b5 type A)
- FAHD2A (fumarylacetoacetate hydrolase domain containing 2A)
- MMP1 (matrix metallopeptidase 1)
- MEI4 (meiotic double-stranded break formation protein 4)
- FBXO22 (F-box protein 22)
- GET3 (guided entry of tail-anchored proteins factor 3, ATPase)
- CASZ1 (castor zinc finger 1)
- TUBGCP4 (tubulin gamma complex component 4)
- ERVFRD-1 (endogenous retrovirus group FRD member 1, envelope)
- IGF2 (insulin like growth factor 2)
- H4C16 (H4 histone 16)
- MAT2A (methionine adenosyltransferase 2A)
- TADA2B (transcriptional adaptor 2B)
- FAHD2B (fumarylacetoacetate hydrolase domain containing 2B)
- NATD1 (N-acetyltransferase domain containing 1)
- PAPLN (papilin, proteoglycan like sulfated glycoprotein)
- FGB (fibrinogen beta chain)
- HEMGN (hemogen)
- ATP5IF1 (ATP synthase inhibitory factor subunit 1)
- KRT9 (keratin 9)
- PODN (podocan)
- NEIL3 (nei like DNA glycosylase 3)
- H4C3 (H4 clustered histone 3)
- NDEL1 (nudE neurodevelopment protein 1 like 1)
- SLC22A12 (solute carrier family 22 member 12)
- RFPL3 (ret finger protein like 3)
- OTOS (otospiralin)
- TNRC6B (trinucleotide repeat containing adaptor 6B)
- RFPL4AL1 (ret finger protein like 4A like 1)
- BROX (BRO1 domain and CAAX motif containing)
- DNASE1 (deoxyribonuclease 1)
- H4C14 (H4 clustered histone 14)
- RFPL2 (ret finger protein like 2)
- GPRC5C (G protein-coupled receptor class C group 5 member C)
- TRIM68 (tripartite motif containing 68)
- PACSIN1 (protein kinase C and casein kinase substrate in neurons 1)
- H4C2 (H4 clustered histone 2)
- MYH10 (myosin heavy chain 10)
- FAM185A (family with sequence similarity 185 member A)
- PLOD1 (procollagen-lysine,2-oxoglutarate 5-dioxygenase 1)
- H4C4 (H4 clustered histone 4)
- KLF9 (KLF transcription factor 9)
- PLD1 (phospholipase D1)
- GINS2 (GINS complex subunit 2)
- GDF5 (growth differentiation factor 5)
- NFKBIE (NFKB inhibitor epsilon)
- STK32A (serine/threonine kinase 32A)
- PTAR1 (protein prenyltransferase alpha subunit repeat containing 1)
- H4C11 (H4 clustered histone 11)
- TMEM42 (transmembrane protein 42)
- SEC24C (SEC24 homolog C, COPII component)
- GPN1 (GPN-loop GTPase 1)
- MED1 (mediator complex subunit 1)
- SPRR4 (small proline rich protein 4)
- HYAL2 (hyaluronidase 2)
- RAD54L (RAD54 like)
- APH1A (aph-1A gamma-secretase subunit)
- AGPAT4 (1-acylglycerol-3-phosphate O-acyltransferase 4)
- TJP1 (tight junction protein 1)
- H4C8 (H4 clustered histone 8)
- ZBTB9 (zinc finger and BTB domain containing 9)
- NVL (nuclear VCP like)
- PRSS41 (serine protease 41)
- CARF (calcium responsive transcription factor)
- FAAP20 (FA core complex associated protein 20)
- UQCRHL (ubiquinol-cytochrome c reductase hinge protein like)
